Organism: Homo sapiens
Source: Alliance of Genome Resources disease annotations
Evidence codes: IAGP association of genotype and phenotype

Associated genes (1):
- KYNU (kynureninase): implicated, IAGP

Disease: hydroxykynureninuria
An amino acid metabolic disorder characterized by impaired tryptophan metabolism resulting in high urinary excretion of kynurenine, xanthurenic acid and 3-hydroxykynurenine that has material basis in homozygous or compound heterozygous mutation in the KYNU gene on chromosome 2q22.2.
Identifier: DOID:0112257
Synonyms: kynureninase deficiency; KYNURENINASE DEFICIENCY, PARTIAL; xanthurenic aciduria
Parent terms: is a autosomal recessive disease; is a amino acid metabolic disorder
